Organism: Homo sapiens
Source: Enrichr library Rummagene kinases
Set type: gene sets mined from supplementary tables of open-access papers
Resource: https://rummagene.com/

Genes (62):
CTAGE4, H3C15, ARL4C, TUSC1, PSD4, CYP3A5, CHN2, PCED1B, LMO7, SPAG16, RNF128, CTAGE15, ACTG2, UGT1A4, EHF, SLC16A4, CDK6, ACSL5, SLC2A3, PRSS1, CTAGE1, NHSL1, SLCO1B7, SLCO1B1, LAMA3,
UGT1A5, PRSS2, C5, NSUN7, NEBL, RIPK3, SRC, CTAGE8, UGT1A3, SLC40A1, SLC2A14, PRSS3P2, H3C13, DNM1, H3C14, HNF1A, TIMM17B, MGLL, MIA2, ZNF506, PRDM1, PRSS3, ANKS4B, OAS1, CTAGE6,
ZNF722, SLCO1B3, HPDL, CTAGE9, NAV3, IL20RA, RIN2, ZNF735, CHFR, RNF157, ZNF679, ZNF486

Set: PMC4060771-170289.f1.pdf-703-FRK FRK
Study: PMC4060771
